Organism: Homo sapiens
Source: Harmonizome dataset Pathway Commons Protein-Protein Interactions
Set type: interacting protein
Association: protein-protein associations from low-throughput or high-throughput protein-protein interaction data
Measurement: association by data aggregation

Genes (37):
- CCDC90B (coiled-coil domain containing 90B)
- COL4A5 (collagen type IV alpha 5 chain)
- DYSF (dysferlin)
- EEF1A1 (eukaryotic translation elongation factor 1 alpha 1)
- GRB2 (growth factor receptor bound protein 2)
- HSP90AA1 (heat shock protein 90 alpha family class A member 1)
- HSP90AB1 (heat shock protein 90 alpha family class B member 1)
- KDM1A (lysine demethylase 1A)
- LRIF1 (ligand dependent nuclear receptor interacting factor 1)
- MDM2 (MDM2 proto-oncogene)
- MEOX2 (mesenchyme homeobox 2)
- RIF1 (replication timing regulatory factor 1)
- SETDB1 (SET domain bifurcated histone lysine methyltransferase 1)
- SNCA (synuclein alpha)
- TARDBP (TAR DNA binding protein)
- TERF1 (telomeric repeat binding factor 1)
- TLE1 (TLE family member 1, transcriptional corepressor)
- TRIM26 (tripartite motif containing 26)
- TULP3 (TUB like protein 3)
- UBC (ubiquitin C)
- UBE2D1 (ubiquitin conjugating enzyme E2 D1)
- UBE2D2 (ubiquitin conjugating enzyme E2 D2)
- UBE2D3 (ubiquitin conjugating enzyme E2 D3)
- UBE2D4 (ubiquitin conjugating enzyme E2 D4)
- UBE2E1 (ubiquitin conjugating enzyme E2 E1)
- UBE2E2 (ubiquitin conjugating enzyme E2 E2)
- UBE2E3 (ubiquitin conjugating enzyme E2 E3)
- UBE2H (ubiquitin conjugating enzyme E2 H)
- UBE2I (ubiquitin conjugating enzyme E2 I)
- UBE2J2 (ubiquitin conjugating enzyme E2 J2)
- UBE2O (ubiquitin conjugating enzyme E2 O)
- UBE2Q2 (ubiquitin conjugating enzyme E2 Q2)
- UBE2U (ubiquitin conjugating enzyme E2 U)
- UBE2V1 (ubiquitin conjugating enzyme E2 V1)
- UBE2W (ubiquitin conjugating enzyme E2 W)
- UBTD1 (ubiquitin domain containing 1)
- UTP14A (UTP14A small subunit processome component)

Gene list: RNF10
ring finger protein 10. The protein encoded by this gene contains a ring finger motif, which is known to be involved in protein-protein interactions. The specific function of this protein has not yet been determined. EST data suggests the existence of multiple alternatively spliced transcript variants, however, their full length nature is not known. [provided by RefSeq, Jul 2008] (NCBI Entrez Gene Database, 9921)
Link: http://www.ncbi.nlm.nih.gov/gene/9921
